Transcription factor: KAT7 (lysine acetyltransferase 7)
Species: Homo sapiens
Database: ChEA3, ARCHS4 co-expression library
Content: the 300 genes whose expression follows the factor's most closely across public RNA-seq samples

Co-expressed genes (300):
FGF8, CPEB1, ANK3, EEF1A1P31, ARHGEF26, SPATA17, BTBD9, RIT1, ZNHIT1, NMD3, DPP6, UBXN6, SENP7, SLC2A4, SLC60A2P1, CNOT7, COL8A1, ZNF688, SRGAP1, PRRT2, HNRNPA1P40, TBC1D8B, APOOL, KPNA5, RIC8B,
PLD5, MMAB, ZNF26, PCDHB1, GEMIN6, NCALD, ZNF462, ZBTB20, HNRNPA1P54, CLDN11, EYA1, ZNF333, CNNM2, PLAG1, SHOX, GDPGP1, BAP1, RBM22P2, SAG, USP8, ZNF395, MGA, CNR2, PPM1K, OSBPL6,
BTBD7P1, ZBTB8A, INPP5F, NAALADL2, TNRC6B, SST, ZC3H8, ANKS1B, PDZD7, SPINK9, PLCE1, DNMT3A, CA5A, ZBTB8B, HLA-DQA1, RPSAP48, RPS6KA5, YIPF4, RPL41P2, SCLY, GPM6A, RHD, RGS16, AVL9, ZNF397,
SLC35E3, ARID5B, ATRX, RAD54L2, METTL2A, HEPACAM, MARCKSL1P2, NDUFV3, DNASE1, ZNG1C, PPARA, MGAT4C, MIX23, ZNF506, LIPH, ARID3A, PIAS2, CCBE1, NPM1P40, HOXA5, RPS23P8, LCMT2, CD47, SCYL3, NABP1,
NTNG1, CADM1, METTL21A, ZNF70, CYSLTR1, MTND1P23, ZNF891, PXMP4, CCNI2, SLITRK4, BCDIN3D, OR7E94P, PGBD4, ZNF793, KAT6A, NEUROD2, CACNA1A, ZNF556, AP1M1, COX7B, SEZ6, RNF215, PRKAR2A, RILPL1, INSM1,
NEUROD1, ZNF554, RNF152, MARVELD2, PCNX2, ORC6, TRIM72, PLA2G4C, RAB12, SPATA4, UBE2D4, SLITRK5, NEK5, KLHL30, NOCT, ESRRB, FADS3, FAM221A, ADAMTSL3, PDX1, KCNJ15, SPC25, MIXL1, TSLIG3C, BTN3A2,
ME2, ZNF121, GANC, ADAMTS4, CELF4, TRIM41, OXA1L, STPG1, TTC17, GPR35, MSR1, GMFB, ST3GAL2, MYO18A, GJD2, HERC2P8, LRTM1, PEX26, S1PR2, BCORP1, SLC9A4, RPS6KA6, ORC4, HERC2P5, PBX1,
MYO3B, MYO10, MARVELD3, FSCN3, RPS3AP46, SHISA9, SENP5, LYPD4, KCNJ3, HMGN1P14, MIPOL1, KIF3B, SINHCAFP3, UCN3, XKR4, ZNF445, KCNJ2, MPV17L, ALG14, GSTO2, NEDD4, KIN, COMMD4, GPR157, PLEKHA3,
POLR1C, IRF2BPL, CEP43, NEDD4L, ZNF283, SCAND2P, FAM124A, PTGR3, TTC39C, EBPL, HOOK3, SLC30A7, PCDHA4, BACH2, ASB3, WDPCP, CEP41, NCAM1, LYRM1, SULT1B1, CNKSR3, CCDC122, ZNF8, L2HGDH, ZSWIM1,
MPLKIP, CENPK, ZNF431, CRPPA, TMTC3, CACNA1D, NPFFR1, ZNF562, MTO1, SFT2D2, MRPS23, PDE11A, RPS29P6, GPLD1, CHST12, RPAP2, TIMM50, MCF2L2, SYT14, BPNT1, SH2D3A, MIA2, CCNB3P1, PDGFA, ZNF850,
GTF2IRD2, XPNPEP3, C5AR2, CFAP54, BEX1, FOXP1, TMEM192, AP4S1, NSRP1, ATXN3, USP27X, ABCC9, AFMID, MAPKAPK5, CNTLN, NOL9, ZNF493, UBE2W, TMEM212, PDE12, NMNAT1, TTC7B, TLCD2, PRRG3, HTATSF1P1,
CMC2, MTCYBP4, EFCAB11, KLLN, RNFT2, RASGRP3, H4C15, YY1, FAM110D, SUZ12P1, DOCK7, TMEM68, EXOSC6, MTHFD2P1, PGM5P2, CHST6, STXBP3, ZNF527, ACVR2B, MOGAT3, FRK, SPINK1, SLC25A16, ZNF268, LRAT
